GO term: vesicle budding from membrane
Species: Xenopus tropicalis
Database: Gene Ontology annotations
Description: The evagination of a membrane, resulting in formation of a vesicle.
Identifier: GO:0006900
Synonyms: membrane evagination; vesicle biosynthesis; vesicle formation
Parent terms: is a vesicle organization; is a membrane organization; part of vesicle-mediated transport
Child terms with annotated genes: vesicle coat assembly (9); COPI-coated vesicle budding (3); Golgi vesicle budding (5); synaptic vesicle budding (5); COPII-coated vesicle budding (16)
Aspect: biological process
Evidence codes: IBA biological aspect of ancestor

Genes annotated directly: involved in, IBA (7):
chmp4b, chmp4c, chmp5, chmp6, picalm, picalml, snap91

Further genes annotated to more specific terms (26):
ap3d1 arfgap2 arfgap3 cul3 dnm1 dnm2 dnm3 golph3 golph3l LOC100491292 mx1 pef1 preb sar1a sar1b sec13 sec23a sec23b sec24a sec24b sec24c sec24d sec31a sec31b tfg
tmed9
